# pyruvate dehydrogenase (acetyl-transferring) activity

Organism: Caenorhabditis elegans
Source: Gene Ontology annotations
Aspect: molecular function
Evidence codes: IBA biological aspect of ancestor; IEA electronic annotation; ISS sequence or structural similarity

Catalysis of the reaction: N(6)-[(R)-lipoyl]-L-lysyl-[protein] + pyruvate + H+ = N(6)-[(R)-S(8)-acetyldihydrolipoyl]-L-lysyl-[protein] + CO2.

Genes annotated directly (2):
- pdhb-1 (Pyruvate dehydrogenase E1 component subunit beta, mitochondrial): enables, IEA; ISS; IBA
- pdha-1 (Pyruvate dehydrogenase E1 component subunit alpha;putative pyruvate dehydrogenase E1 component subunit alpha, mitochondrial): enables, IEA; IBA

Identifier: GO:0004739
Synonyms: pyruvate dehydrogenase (lipoamide) activity
Parent terms: is a oxidoreductase activity, acting on the aldehyde or oxo group of donors, disulfide as acceptor
